GO term: dihydrolipoamide branched chain acyltransferase activity
Species: Homo sapiens
Database: Gene Ontology annotations
Description: Catalysis of the reaction: N(6)-[(R)-dihydrolipoyl]-L-lysyl-[protein] + 2-methylpropanoyl-CoA = N(6)-[(R)-S(8)-2-methylpropanoyldihydrolipoyl]-L-lysyl-[protein] + CoA. In addition to transferring the 2-methylpropanoyl group when acting on the oxoacid corresponding with valine, this activity also transfers the 3-methylbutanoyl and S-2-methylbutanoyl groups when acting on the oxo acids corresponding with leucine and isoleucine.
Identifier: GO:0043754
Synonyms: dihydrolipoamide branched chain transacylase activity; enzyme-dihydrolipoyllysine:2-methylpropanoyl-CoA S-(2-methylpropanoyl)transferase activity
Parent terms: is a acyltransferase activity, transferring groups other than amino-acyl groups
Aspect: molecular function
Evidence codes: IBA biological aspect of ancestor; IEA electronic annotation; ISS sequence or structural similarity

Genes annotated directly (1):
- DBT (dihydrolipoamide branched chain transacylase E2): enables, IEA; ISS; IBA
